# rippling muscle disease 2

Organism: Mus musculus
Source: Alliance of Genome Resources disease annotations
Evidence codes: IEA electronic annotation; TAS traceable author statement

A muscle tissue disease characterized by mechanically triggered contractions of skeletal muscle and that has material basis in mutation in the caveolin-3 gene (CAV3) on chromosome 3p25.

Associated genes (1):
- Cav3 (caveolin 3): implicated, TAS (Tg(Ckmm-Cav3)1Ysu) PMID:11159934; TAS (Cav3<tm1Ncnp>) PMID:19535499; TAS (Cav3<tm1Mls>) PMID:11259414 | implicated via orthology, IEA based on CAV3 (Hsa)

Identifier: DOID:0060255
Synonyms: autosomal dominant limb-girdle muscular dystrophy type 1C; caveolinopathy; LGMD1C; limb-girdle muscular dystrophy due to caveolin-3 deficiency; limb-girdle muscular dystrophy type 1C; limb-girdle muscular dystrophy type 1C, autosomal recessive
Parent terms: is a autosomal dominant limb-girdle muscular dystrophy
